Organism: Homo sapiens
Source: Enrichr library Rummagene transcription factors
Set type: gene sets mined from supplementary tables of open-access papers
Resource: https://rummagene.com/

Genes (159):
ARHGEF2, ASPA, ATP6V0A4, ATP6V1C1, ATP6V1E1, ATP6V1F, ATP6V1H, B2M, BRCC3, C3, CAV1, CCNH, CDK17, CDK5, CDK6, CHST10, CHSY3, CLCN3, CLDN9, CLTA, COL13A1, COL17A1, COL1A2, COL7A1, COL8A1,
COL8A2, COL9A3, COPS2, COPS3, CREM, CSF2, CTNNB1, CTR9, CTSK, CUL3, CXCL5, CXCL6, DAPP1, DBNL, DCN, DEGS2, DGUOK, DOCK11, DSC2, DUSP1, DVL2, EEA1, EFNB3, EIF2AK2, EIF3M,
ELAVL1, EPHA1, ESRP1, ESRRA, EXOSC9, F2R, F2RL1, FADD, FANCG, FAS, FASLG, FCER1A, FKBP1A, FKBP1C, FLT1, FLT3LG, FZD8, GGPS1, GGT7, GJB2, GNG12, GNPDA2, GPX6, GSN, GTF2F2,
HBS1L, HGF, HIPK2, HMOX2, HNRNPA2B1, HNRNPR, HPSE, HPX, HS3ST4, HSPA9, ICAM1, IKBKB, IL7, ITGAM, ITGAV, ITGB5, KANSL1, KARS1, KCNC1, KYAT1, LAMC3, LRRC57, LRRFIP1, MAGOH, MAP2K4,
MED27, MRPL39, MRPL47, MRRF, MTF2, MTREX, MZT2A, MZT2B, NECTIN3, NOB1, NOC3L, OMD, OSMR, P2RY2, PAFAH1B1, PANX1, PARD3, PARP1, PCBP2, PCGF6, PDCD11, PDGFC, PFN1, PHF5A, PKP3,
PLCG1, PRPF38A, PSMA4, PUM1, PYCARD, RACK1, RBPJ, REEP2, RELB, RNF135, RPRD2, RPS18, RXRA, S1PR3, SDC4, SKI, SMARCD3, SMPD2, SSR2, STAT3, STAT4, TAF1A, TCF7L1, TLE4, TNFRSF11B,
TNFRSF17, TNFRSF1B, TNIP2, TUBA4A, TUFM, UBA52, UBXN1, WNT7B, ZBTB16

Gene set: PMC6436215-13073 2019 626 MOESM2 ESM.xlsx-PCM-SP100 SP100
Study: PMC6436215
